GO term: mitochondrial ATP transmembrane transport
Species: Sus scrofa
Database: Gene Ontology annotations
Description: The process in which ATP is transported across a mitochondrial membrane, into or out of the mitochondrion.
Identifier: GO:1990544
Parent terms: is a ATP transport; is a purine-containing compound transmembrane transport; is a nucleotide transmembrane transport
Aspect: biological process
Evidence codes: IBA biological aspect of ancestor; IEA electronic annotation

Genes annotated directly (3):
- SLC25A23 (solute carrier family 25 member 23): involved in, IBA; IEA
- SLC25A24 (solute carrier family 25 member 24): involved in, IBA; IEA
- SLC25A41 (solute carrier family 25 member 41): involved in, IBA; IEA

Genes annotated directly: involved in, IEA; IBA (4):
SLC25A4 SLC25A31 SLC25A5 SLC25A6
